adult head (part 4 of 6)
Drosophila melanogaster, Alliance of Genome Resources curated wild-type expression

Head of the adult organism.

Identifier: FBbt:00003007
Parent terms: is a head; is a adult tagma
Child terms with annotated genes: adult head segment (456); adult brain (1177); ocellar nerve (4); adult antennal nerve (10); adult pharyngeal nerve (3); accessory pharyngeal nerve (2); adult labial nerve (4); adult labial sensory neuron (27); adult maxillary nerve (3); adult external head (360); eye (358); head air sac (3); adult head sensillum (355); adult pericerebral fat mass (2); adult somatic muscle of head (10); adult labral nerve (1); adult frontal nerve (1)
Further genes annotated only to more specific terms: 715

Genes expressed here, continued:
- Ubc10: (adult stage, mass spec)
- rost: (adult stage, mass spec)
- Tim10: (adult stage, mass spec)
- Ugt37A1: (adult stage, mass spec)
- Dmtn: (adult stage, mass spec)
- Sfp24Bd: (adult stage, mass spec)
- Vps15: (adult stage, mass spec)
- CG10444: (adult stage, mass spec)
- CG5521: (adult stage, mass spec)
- Pih1D1 (PIH1 domain containing 1): (adult stage, mass spec)
- Gclm: (adult stage, mass spec)
- CG9391: (adult stage, mass spec)
- CG9706: (adult stage, mass spec)
- MAN1: (adult stage, mass spec)
- dl: (adult stage, mass spec)
- pum: (adult stage, mass spec)
- CG6479: (adult stage, mass spec)
- path: (adult stage, northern) PMID:17443808; (adult stage, mass spec)
- Use1: (adult stage, mass spec)
- garz: (adult stage, mass spec)
- CG6013: (adult stage, mass spec)
- CG11110: (adult stage, mass spec)
- nwk: (adult stage, mass spec)
- CG13065: (adult stage, mass spec)
- prc: (adult stage, mass spec)
- SkpB: (adult stage, mass spec)
- Pld3 (Phospholipase D family member 3): (adult stage, mass spec)
- CG4660: (adult stage, mass spec)
- Rab39: (adult stage, mass spec)
- cno (canoe): (adult stage, mass spec)
- CG3740: (adult stage, northern) PMID:24586779; (adult stage, mass spec)
- ERp60: (adult stage, mass spec)
- Nipsnap: (adult stage, mass spec)
- tacc: (adult stage, mass spec)
- bcn92: (adult stage, mass spec)
- CG42249: (adult stage, mass spec)
- CG12935: (adult stage, mass spec)
- Smg5 (Smg5 nonsense mediated mRNA decay factor): (adult stage, mass spec)
- c11.1: (adult stage, mass spec)
- colt: (adult stage, mass spec)
- CG8468: (adult stage, mass spec)
- Bet1: (adult stage, mass spec)
- CG15651: (adult stage, mass spec)
- sei: (adult stage, mass spec)
- CG10513: (adult stage, mass spec)
- klg: (adult stage, mass spec)
- CG3566: (adult stage, mass spec)
- CG3500: (adult stage, mass spec)
- pot: (adult stage, mass spec)
- Vps29: (adult stage, mass spec)
- retinin (retinin): (adult stage, northern) PMID:18828839; (adult stage, mass spec)
- Gs1l: (adult stage, mass spec)
- geko: (adult stage, RT-PCR) PMID:10992166
- mmy: (adult stage, mass spec)
- CG43795: (adult stage, mass spec)
- Myo31DF: (adult stage, mass spec)
- COX4L: (adult stage, mass spec)
- CG5421: (adult stage, mass spec)
- Gint3: (adult stage, mass spec)
- awd: (adult stage, mass spec)
- Cog8: (adult stage, mass spec)
- beat-Ic: (adult stage, mass spec)
- Pgk: (adult stage, mass spec)
- CG4991: (adult stage, mass spec); (adult stage, northern) PMID:17443808
- ogre: (adult stage, mass spec)
- SCaMC: (adult stage, mass spec)
- CG30496: (adult stage, mass spec)
- CG5805: (adult stage, mass spec)
- Nepl15: (adult stage, mass spec)
- Mtpalpha: (adult stage, mass spec)
- Alg11: (adult stage, mass spec)
- Zdhhc8: (adult stage, mass spec)
- CG5989 (uncharacterized protein): (adult stage, mass spec)
- isoQC: (adult stage, mass spec)
- CRAT: (adult stage, mass spec)
- ps: (adult stage, mass spec)
- CG3829: (adult stage, mass spec)
- CG15118: (adult stage, mass spec)
- PTPMT1: (adult stage, mass spec)
- P5cr: (adult stage, mass spec)
- CG30344: (adult stage, mass spec)
- RpL4: (adult stage, mass spec)
- Alg1: (adult stage, mass spec)
- CG15695: (adult stage, mass spec)
- Mgtor: (adult stage, mass spec)
- QIL1: (adult stage, mass spec)
- CG16721 (uncharacterized protein): (adult stage, mass spec)
- lark: (adult stage, mass spec)
- CG17597: (adult stage, mass spec)
- ninaD: (adult stage, mass spec); (adult stage, RT-PCR) PMID:17344064
- CG11134: (adult stage, mass spec)
- mRpL27: (adult stage, mass spec)
- CCT4: (adult stage, mass spec)
- CG31360: (adult stage, mass spec)
- Amacr: (adult stage, mass spec)
- scaf: (adult stage, mass spec)
- caz: (adult stage, mass spec)
- CG8003: (adult stage, mass spec)
- CG3301 (uncharacterized protein): (adult stage, mass spec)
- CG31823 (uncharacterized protein): (adult stage, mass spec)
- Vps33B: (adult stage, mass spec)
- Gga: (adult stage, western) PMID:21923734
- NaCP60E: (adult stage, mass spec); (adult stage, western) PMID:12488978; 1 more
- CG31191: (adult stage, mass spec)
- sqh: (adult stage, mass spec)
- CG42269: (adult stage, mass spec)
- Nep2: (adult stage, mass spec)
- Sln: (adult stage, mass spec)
- Recs1: (adult stage, mass spec)
- CG15653: (adult stage, mass spec)
- Apt1: (adult stage, mass spec)
- eIF2Balpha: (adult stage, mass spec)
- RpL5: (adult stage, mass spec)
- Vps20: (adult stage, mass spec)
- ND-ACP: (adult stage, mass spec)
- BBIP1: (adult stage, mass spec)
- mod: (adult stage, mass spec)
- Src64B: (adult stage, mass spec)
- Mtp: (adult stage, mass spec)
- lectin-46Cb: (adult stage, mass spec)
- Nup154: (adult stage, mass spec)
- CG14015: (adult stage, mass spec)
- Syx7 (Syntaxin 7): (adult stage, mass spec)
- Nazo: (adult stage, northern) PMID:24586779
- Rim: (adult stage, mass spec)
- Pgant5: (adult stage, mass spec)
- CG5880: (adult stage, mass spec)
- lov: (adult stage, RT-PCR) PMID:23620738
- nop5: (adult stage, mass spec)
- Rab3-GEF: (adult stage, mass spec)
- CG5404: (adult stage, mass spec)
- Eps-15: (adult stage, mass spec)
- Pgi: (adult stage, mass spec)
- Adgf-A: (adult stage, mass spec)
- MetRS-m: (adult stage, mass spec)
- flfl: (adult stage, mass spec)
- Jhbp13: (adult stage, mass spec)
- CG34132: (adult stage, mass spec)
- IRSp53: (adult stage, mass spec)
- CG9471: (adult stage, mass spec)
- Gtpx (Glutathione peroxidase homolog with thioredoxin peroxidase activity): (adult stage, mass spec)
- beg: (adult stage, mass spec)
- AANATL3: (adult stage, mass spec)
- CG13492: (adult stage, mass spec)
- yip2: (adult stage, mass spec)
- Gpo1: (adult stage, mass spec)
- UQCR-C1 (Ubiquinol-cytochrome c reductase core protein 1): (adult stage, mass spec)
- dtr: (adult stage, mass spec)
- Flo1: (adult stage, mass spec)
- CG2070: (adult stage, mass spec)
- CG15279: (adult stage, northern) PMID:17443808; (adult stage, mass spec)
- Ccdc39: (adult stage, mass spec)
- CG34293: (adult stage, mass spec)
- Rpt1: (adult stage, mass spec)
- Btk: (adult stage, northern) PMID:10330180
- CG44250 (uncharacterized protein): (adult stage, mass spec)
- cathD: (adult stage, mass spec)
- CG8420 (uncharacterized protein): (adult stage, mass spec)
- Osbp: (adult stage, mass spec)
- Rsph9: (adult stage, mass spec)
- CG17270 (uncharacterized protein): (adult stage, mass spec)
- fln: (adult stage, mass spec)
- CysRS-m: (adult stage, mass spec)
- CG10804: (adult stage, mass spec); (adult stage, northern) PMID:17443808
- Oscillin: (adult stage, mass spec)
- CG3630: (adult stage, mass spec)
- CG6310: (adult stage, mass spec)
- Sik2: (adult stage, RT-PCR) PMID:21127058
- Seipin: (adult stage, mass spec)
- CG15296: (adult stage, mass spec)
- Hsl (Hormone-sensitive lipase): (adult stage, mass spec)
- bru2: (adult stage, mass spec)
- sas: (adult stage, mass spec)
- CG33096: (adult stage, mass spec)
- crok: (adult stage, mass spec)
- CG15403 (uncharacterized protein): (adult stage, mass spec)
- CG31272: (adult stage, mass spec)
- Hyccin: (adult stage, mass spec)
- CG10068: (adult stage, mass spec)
- POLDIP2: (adult stage, mass spec)
- alpha-Est4: (day 1 of adulthood, northern) PMID:12974951
- Hel25E: (adult stage, mass spec)
- CG2493: (adult stage, mass spec)
- anon-96Fd: (adult stage, northern) PMID:2276620
- jagn: (adult stage, mass spec)
- CG15739: (adult stage, mass spec)
- Rpn5: (adult stage, mass spec)
- Uggt: (adult stage, mass spec)
- hbt: (adult stage, mass spec)
- O-fut1: (adult stage, mass spec)
- GlcAT-I: (adult stage, mass spec)
- Rab9: (adult stage, mass spec)
- Acat1: (adult stage, mass spec)
- FASN1: (adult stage, mass spec)
- Lasp: (adult stage, mass spec)
- ND-24L: (adult stage, mass spec)
- Pkc53E: (adult stage, mass spec); (adult stage, northern) PMID:2720775
- vir-1: (adult stage, mass spec)
- Gs2: (adult stage, western) PMID:20370889; (adult stage, mass spec)
- CG8323: (adult stage, mass spec)
- TrpRS: (adult stage, mass spec)
- Toll-6: (adult stage, mass spec)
- Rbp6: (adult stage, mass spec)
- Mical: (adult stage, mass spec)
- mRpL49: (adult stage, mass spec)
- Cyp4e2: (adult stage, mass spec)
- CG17195: (adult stage, RT-PCR) PMID:18719403
- CG5080: (adult stage, mass spec)
- Idh3g (Isocitrate dehydrogenase (NAD(+)) 3 non-catalytic subunit gamma): (adult stage, mass spec)
- Neurochondrin: (adult stage, mass spec)
- CG8004: (adult stage, mass spec)
- DPCoAC: (adult stage, mass spec)
- Vha36-3: (adult stage, mass spec)
- fit: (adult stage, RT-PCR) PMID:28102207
- CG11037: (adult stage, mass spec)
- grsm: (adult stage, mass spec)
- mub: (adult stage, mass spec)
- Asator (asator): (adult stage, mass spec)
- CG14095: (adult stage, mass spec)
- Cyp4ac3: (adult stage, mass spec)
- eIF3f1: (adult stage, mass spec)
- CG3909: (adult stage, mass spec)
- CG17528: (adult stage, mass spec)
- msk: (adult stage, mass spec)
- Cdlc2: (adult stage, mass spec)
- CG16719: (adult stage, mass spec)
- trio: (adult stage, mass spec)
- Arpc3A: (adult stage, mass spec)
- eIF5B: (adult stage, mass spec)
- Cyp312a1: (adult stage, mass spec)
- bgm: (adult stage, mass spec)
- Polr1A: (adult stage, mass spec)
- RabX5: (adult stage, mass spec)
- SLO2: (adult stage, mass spec)
- capt: (adult stage, mass spec)
- Mdr50: (adult stage, mass spec)
- CG6567 (uncharacterized protein): (adult stage, mass spec)
- CG13231: (adult stage, mass spec)
- CG31183: (adult stage, mass spec)
- Pka-C1: (adult stage, mass spec)
- GlcAT-S: (adult stage, mass spec)
- Sar1: (adult stage, mass spec)
- Uch-L5: (adult stage, mass spec)
- CG32413: (adult stage, mass spec)
- CG6834: (adult stage, mass spec)
- PH4alphaNE3: (adult stage, mass spec)
- Cyp4d20: (adult stage, mass spec)
- CG33331: (adult stage, mass spec)
- CG3690: (adult stage, mass spec)
- CSN5 (COP9 signalosome subunit 5): (adult stage, mass spec)
- CG15743: (adult stage, mass spec)
- CG17271 (uncharacterized protein): (adult stage, mass spec)
- CG13850: (adult stage, mass spec)
- unc79: (adult stage, mass spec); (adult stage, western) PMID:24223770
- CG9775: (adult stage, mass spec)
- CG5112: (adult stage, mass spec)
- Cyp4p1: (adult stage, mass spec)
- smash: (adult stage, mass spec)
- beat-VII: (adult stage, mass spec)
- CG9784: (adult stage, mass spec)
- ZnT35C: (adult stage, mass spec)
- RpS15: (adult stage, mass spec)
- Arl5: (adult stage, mass spec)
- Aatf: (adult stage, mass spec)
- CG15537: (adult stage, mass spec)
- hoe2: (adult stage, mass spec)
- CG12773: (adult stage, northern) PMID:17443808; (adult stage, mass spec); 1 more
- CG32017: (adult stage, mass spec)
- Tapdelta: (adult stage, mass spec)
- dor: (adult stage, mass spec)
- CG7943: (adult stage, mass spec)
- l(2)37Bb: (adult stage, mass spec)
- CG16904: (adult stage, mass spec)
- CG13392: (adult stage, mass spec)
- sktl: (adult stage, mass spec); (adult stage, RT-PCR) PMID:25633995
- CG7084: (adult stage, mass spec)
- Hmgs: (adult stage, mass spec)
- put: (adult stage, mass spec)
- mge: (adult stage, mass spec)
- Ak3 (Adenylate kinase 3): (adult stage, mass spec)
- CG6652: (adult stage, mass spec)
- Ist1: (adult stage, mass spec)
- CG1946: (adult stage, mass spec)
- CG14022: (adult stage, mass spec)
- Mccc1: (adult stage, mass spec)
- Tep2: (adult stage, mass spec)
- cysu: (adult stage, mass spec)
- CG5096: (adult stage, mass spec)
- Pgant1: (adult stage, mass spec)
- dare: (adult stage, mass spec)
- pasi2: (adult stage, mass spec)
- mRRF1: (adult stage, mass spec)
- l(1)G0020: (adult stage, mass spec)
- CG1951: (adult stage, mass spec)
- MFS18: (adult stage, mass spec)
- nAChRalpha1: (adult stage, mass spec)
- NdufV3: (adult stage, mass spec)
- CG18135: (adult stage, mass spec)
- Chro: (adult stage, mass spec)
- ZnT86D: (adult stage, mass spec)
- CG3625: (adult stage, mass spec)
- CG13917: (adult stage, mass spec)
- CG8668: (adult stage, mass spec)
- Ac13E: (adult stage, mass spec)
- CG11367: (adult stage, mass spec)
- crb: (adult stage, mass spec)
- COX5A: (adult stage, mass spec)
- orb2: (adult stage, mass spec); (adult stage, RT-PCR) PMID:21900268; 1 more
- CG6356 (uncharacterized protein): (adult stage, mass spec)
- scf: (adult stage, mass spec)
- CG13458: (adult stage, mass spec)
- Sema2b: (adult stage, mass spec)
- CG8176: (adult stage, mass spec)
- Buffy: (adult stage, mass spec)
- Rab3: (adult stage, mass spec)
- CG8545: (adult stage, mass spec)
- papi: (adult stage, mass spec)
- Pxn: (adult stage, mass spec)
- CG14778 (uncharacterized protein): (adult stage, mass spec)
- Dhpr: (adult stage, northern) PMID:11004497; (adult stage, mass spec)
- Daao1: (adult stage, mass spec)
- Vps45 (Vacuolar protein sorting 45): (adult stage, mass spec)
- mt:CoI: (adult stage, mass spec)
- Cad87A: (adult stage, mass spec)
- CG6693: (adult stage, mass spec)
- Orct2: (adult stage, mass spec)
- CG2991: (adult stage, mass spec)
- Polr1B: (adult stage, mass spec)
- sxc: (adult stage, mass spec)
- Vps60: (adult stage, mass spec)
- CG17118: (adult stage, mass spec)
- CG1532: (adult stage, mass spec)
- Pgant2: (adult stage, mass spec)
- RpL7-like: (adult stage, mass spec)
- ValRS: (adult stage, mass spec)
- Sfp60F: (adult stage, mass spec)
- RpL28: (adult stage, mass spec)
- Syngr: (adult stage, mass spec)
- fax: (adult stage, mass spec)
- Sod1: (adult stage, mass spec)
- Bace (beta-site APP-cleaving enzyme): (adult stage, mass spec); (adult stage, western) PMID:23152602
- c-cup: (adult stage, mass spec)
- Paip1: (adult stage, mass spec)
- CG4301: (adult stage, mass spec)
- gry: (adult stage, mass spec)
- ReepB: (adult stage, mass spec)
- CG4679: (adult stage, mass spec)
- CG16820: (adult stage, mass spec)
- CarT: (adult stage, RT-PCR) PMID:26713872; (adult stage, mass spec)
- Cpsf100: (adult stage, mass spec)
- CG42376: (adult stage, mass spec)
- CG31086 (uncharacterized protein): (adult stage, mass spec)
- Acox57D-d: (adult stage, mass spec)
- ben (bendless): (adult stage, mass spec)
- Cdc16: (adult stage, mass spec)
- l(3)72Dp: (adult stage, mass spec)
- CG9132: (adult stage, mass spec)
- Tsp42Ei: (adult stage, mass spec)
- FucTD: (adult stage, mass spec)
- nebu (nebulosa): (adult stage, mass spec)
- Nrd1 (Nardilysin): (adult stage, mass spec)
- kl-3: (adult stage, mass spec)
- Ptp36E: (adult stage, mass spec)
- CG18234: (adult stage, mass spec)
- Sec8: (adult stage, mass spec)
- Sfp24C1: (adult stage, mass spec)
- CG5397: (adult stage, mass spec)
- CG1275 (uncharacterized protein): (adult stage, mass spec)
- Pfrx: (adult stage, mass spec)
- CG12279: (adult stage, mass spec)
- Cpr62Bb: (adult stage, mass spec)
- Ac78C: (adult stage, mass spec)
- vimar: (adult stage, mass spec)
- CG14883: (adult stage, mass spec)
- mTor: (adult stage, mass spec)
- CG2852: (adult stage, mass spec)
- PIP5K59B: (adult stage, mass spec); (adult stage, RT-PCR) PMID:25633995
- CG8237: (adult stage, mass spec)
- Pss: (adult stage, mass spec)
- Chmp1: (adult stage, mass spec)
- Gapdh1: (adult stage, mass spec)
- PXo: (adult stage, mass spec)
- Dad1: (adult stage, mass spec)
- osi: (adult stage, mass spec)
- Pbp27: (adult stage, protein expression)
- Cyp6a21: (adult stage, mass spec)
- mxt (mextli): (adult stage, mass spec); (adult stage, western) PMID:23716590
- Arp2: (adult stage, mass spec)
- CAH2: (adult stage, mass spec)
- CG42750: (adult stage, mass spec)
- rho-7 (rhomboid-7): (adult stage, mass spec)
- Jupiter: (adult stage, mass spec)
- CG10553: (adult stage, mass spec)
- sloth2: (adult stage, mass spec)
- up: (adult stage, mass spec)
- phtf: (adult stage, mass spec)
- Cth: (adult stage, mass spec)
- Dp1 (Dodeca-satellite-binding protein 1): (adult stage, mass spec)
- Cpr73D: (adult stage, mass spec)
- Mal-B1: (adult stage, mass spec)
- Tssk: (adult stage, mass spec)
- pain: (adult stage, mass spec)
- mew: (adult stage, mass spec)
- cpx: (adult stage, mass spec); (adult stage, western) PMID:23159779
- Ost48: (adult stage, mass spec)
- EloB: (adult stage, mass spec)
- Cadps: (adult stage, mass spec)
- Vajk3 (Vajk3): (adult stage, mass spec)
- Crys: (adult stage, mass spec)
- NdufA3: (adult stage, mass spec)
- CG13950: (adult stage, mass spec)
- VhaM9.7-a: (adult stage, mass spec)
- fabp: (adult stage, western) PMID:21298037; (adult stage, mass spec); 1 more
- Sil1: (adult stage, mass spec)
- Galt: (adult stage, mass spec)
- pyd3: (adult stage, mass spec)
- kek6: (adult stage, mass spec)
- CG12848: (adult stage, mass spec)
- CG14752: (adult stage, mass spec)
- CG11414: (adult stage, mass spec)
- Tsp42Ec: (adult stage, mass spec)
- CG5089: (adult stage, mass spec)
- SP1029: (adult stage, mass spec)
- dpy: (adult stage, mass spec)
- Zasp52: (adult stage, mass spec)
- Lpin: (adult stage, mass spec)
- CG34033: (adult stage, mass spec)
- GstZ1: (adult stage, mass spec)
- Ance-3: (adult stage, mass spec)
- epsilonCOP: (adult stage, mass spec)
- CG12581: (adult stage, mass spec)
- Grx3: (adult stage, mass spec)
- Reg-2: (adult stage, mass spec)
- CG1607: (adult stage, northern) PMID:17443808; (adult stage, mass spec)
- Asap: (adult stage, mass spec)
- CG32087: (adult stage, mass spec)
- Teh1: (adult stage, mass spec)
- Prp19: (adult stage, mass spec)
- GXIVsPLA2: (adult stage, mass spec)
- mAChR-B: (adult stage, RT-PCR) PMID:23604020; (adult stage, mass spec)
- CG13510: (adult stage, mass spec)
- beta-Man: (adult stage, mass spec)
- chk: (adult stage, mass spec)
- CG1902: (adult stage, mass spec)
- Gyc32E: (adult stage, northern) PMID:8104831
- CG3902: (adult stage, mass spec)
- CG11378: (adult stage, mass spec)
- BckdhB: (adult stage, mass spec)
- aralar1: (adult stage, mass spec)
- HUWE1: (adult stage, mass spec)
- inaE: (adult stage, mass spec)
- SNF4Agamma: (adult stage, mass spec)
- lectin-30A: (adult stage, mass spec)
- Idgf6: (adult stage, mass spec)
- CG11007: (adult stage, mass spec)
- Arf1: (adult stage, mass spec)
- kuk: (adult stage, mass spec)
- Elo68alpha: (adult stage, mass spec)
- sm: (adult stage, mass spec)
- Sodh1: (adult stage, mass spec)
- Prps: (adult stage, mass spec)
- ema: (adult stage, mass spec)
- bnb (bangles and beads): (adult stage, mass spec)
- CG8249: (adult stage, mass spec)
- CG9577: (adult stage, mass spec)
- LManV: (adult stage, mass spec)
- Hex-C (Hexokinase C): (adult stage, mass spec)
- AsnS: (adult stage, mass spec)
- Mtch: (adult stage, mass spec)
- CG13796: (adult stage, northern) PMID:17443808
- Ca-Ma2d: (adult stage, mass spec)
- CG7218: (adult stage, mass spec)
- NimC1 (Nimrod C1): (adult stage, mass spec)
- inc: (adult stage, western) PMID:22196332; (adult stage, northern) PMID:22196332
- alpha-Est1: (day 1 of adulthood, northern) PMID:12974951; (adult stage, mass spec)
- beat-IV: (adult stage, mass spec)
- Vps13: (adult stage, mass spec)
- Arc42: (adult stage, mass spec)
- CG1648 (uncharacterized protein): (adult stage, mass spec)
- parvin: (adult stage, mass spec)
- Nup188: (adult stage, mass spec)
- CG4928: (adult stage, mass spec)
- Ack: (adult stage, western) PMID:11997505
- Cog1: (adult stage, mass spec)
- CG34126: (adult stage, mass spec)
- HINT1: (adult stage, mass spec)
- mRpL19: (adult stage, mass spec)
- Akap200: (adult stage, mass spec); (adult stage, western) PMID:10480936
- Crag: (adult stage, mass spec)
- Ktl: (adult stage, mass spec)
- Vps24: (adult stage, mass spec)
- Uck: (adult stage, mass spec)
- CG2604: (adult stage, mass spec)
- RfC4: (adult stage, mass spec)
- ZnT63C: (adult stage, mass spec)
- Atg3: (adult stage, mass spec)
- Ten-m: (adult stage, mass spec)
- CG2121: (adult stage, mass spec)
- Bruce: (adult stage, mass spec)
- prt (portabella): (adult stage, mass spec); (adult stage, northern) PMID:22017990; 2 more
- Rpi: (adult stage, mass spec)
- CG30047: (adult stage, mass spec)
- mip130: (adult stage, mass spec)
- ctrip: (adult stage, mass spec)
- Pof: (adult stage, mass spec)
- CG2258: (adult stage, mass spec)
- Synj: (adult stage, western) PMID:14622578; (adult stage, mass spec)
- RpS19b: (adult stage, mass spec)
- Vps53: (adult stage, mass spec)
- CG10063: (adult stage, mass spec)
- Cand1 (Cullin-associated and neddylation-dissociated 1): (adult stage, mass spec)
- Wsck: (adult stage, mass spec)
- Gdi: (adult stage, mass spec)
- MESK2: (adult stage, mass spec)
- tkv: (adult stage, mass spec)
- Cyp4g1: (adult stage, mass spec)
- CG13384: (adult stage, mass spec); (adult stage, northern) PMID:17443808
- vari: (adult stage, mass spec)
- Bap55: (adult stage, mass spec)
- CG2938: (adult stage, mass spec)
- CG2082: (adult stage, mass spec)
- fne: (adult stage, western) PMID:22741816; (adult stage, mass spec)
- RpS15Ab: (adult stage, mass spec)
- CG8230: (adult stage, mass spec)
- Mys45A: (adult stage, mass spec)
- TM9SF3: (adult stage, mass spec)
- CG5217: (adult stage, mass spec)
- mRpL20: (adult stage, mass spec)
- CG7888: (adult stage, mass spec); (adult stage, northern) PMID:17443808
- Abi: (adult stage, mass spec)
- CG8043: (adult stage, mass spec)
- Trap1: (adult stage, mass spec)
- Gpat4: (adult stage, mass spec)
- CG14712: (adult stage, mass spec)
- CG34109: (adult stage, mass spec)
- E(bx): (adult stage, mass spec)
- Pmm2: (adult stage, mass spec)
- Pfdn6: (adult stage, mass spec)
- Agpat1: (adult stage, mass spec)
- Acp53C14b: (adult stage, mass spec)
- CG17292: (adult stage, mass spec)
- cin: (adult stage, mass spec)
- 128up: (adult stage, mass spec)
- mRpS18A: (adult stage, mass spec)
- CG8031: (adult stage, mass spec)
- mt:CoIII: (adult stage, mass spec)
- Agpat4: (adult stage, mass spec)
- Mf: (adult stage, mass spec)
- Vha16-1: (adult stage, western) PMID:11206329; (adult stage, mass spec)
- rumpel: (adult stage, mass spec)
- nst (nesthocker): (adult stage, mass spec)
- NELF-B: (adult stage, mass spec)
- CG17746: (adult stage, mass spec)
- Rab14: (adult stage, mass spec)
- Rad23: (adult stage, mass spec)
- Cpr50Cb: (adult stage, mass spec)
- BaraA2: (adult stage, mass spec)
- side-IV: (adult stage, mass spec)
- Neb-cGP (Neb-cGP): (adult stage, mass spec)
- Prosbeta3: (adult stage, mass spec)
- CG6928: (adult stage, mass spec)
- CG7542 (uncharacterized protein): (adult stage, mass spec)
- CG10737 (uncharacterized protein): (adult stage, mass spec)
- Syt7 (Synaptotagmin 7): (adult stage, mass spec)
- ine: (adult stage, mass spec); (adult stage, northern) PMID:17443808
- Cyp4e3: (adult stage, mass spec)
- Der-1: (adult stage, mass spec)
- BG642163: (adult stage, mass spec)
- Rab35: (adult stage, mass spec)
- CG15784: (adult stage, mass spec)
- Argk1: (adult stage, mass spec)
- SpdS: (adult stage, mass spec)
- mle: (adult stage, mass spec)
- CG8907: (adult stage, mass spec)
- Spn38F: (adult stage, mass spec)
- Zip71B: (adult stage, mass spec)
- alpha-Est2: (adult stage, mass spec); (day 1 of adulthood, northern) PMID:12974951
- Pdi: (adult stage, mass spec)
- Eglp1: (adult stage, mass spec)
- Sfxn1-3: (adult stage, mass spec)
- shop: (adult stage, mass spec)
- Ugt37A2: (adult stage, mass spec)
- Twdlbeta: (adult stage, mass spec)
- CG9368: (adult stage, mass spec)
- Klp10A: (adult stage, mass spec)
- scpr-C: (adult stage, mass spec)
- CG7632: (adult stage, mass spec)
- pinta: (adult stage, mass spec)
- svr: (adult stage, mass spec)
- CG32473: (adult stage, mass spec)
- Ugt49B1: (adult stage, mass spec)
- CG33514: (adult stage, mass spec)
- ND-B17.2: (adult stage, mass spec)
- wol: (adult stage, mass spec)
- CG4757: (adult stage, mass spec)
- Bulli: (adult stage, mass spec)
- CG18473: (adult stage, mass spec)
- Scamp: (adult stage, mass spec)
- Glg1: (adult stage, mass spec)
- CG17272: (adult stage, mass spec)
- RpL35A: (adult stage, mass spec)
- CG8560 (uncharacterized protein): (adult stage, mass spec)
- CG14275: (adult stage, mass spec)
- Aldh: (adult stage, mass spec)
- Dhdds: (adult stage, mass spec)
- Elys (elys): (adult stage, mass spec)
- me31B: (adult stage, mass spec)
- dre4 (dre4): (adult stage, mass spec)
- RpL22-like: (adult stage, western) PMID:21138957; (adult stage, RT-PCR) PMID:21138957; 1 more
- Cyp4p3: (adult stage, mass spec)
- CG31549: (adult stage, mass spec)
- ninaG: (adult stage, mass spec)
- CG11241: (adult stage, mass spec)
- Zip88E: (adult stage, mass spec)
- Alr: (adult stage, mass spec)
- Srlp: (adult stage, mass spec)
- CG13698: (adult stage, mass spec)
- DCTN1-p150: (adult stage, mass spec); (adult stage, northern) PMID:7593168
- wbl: (adult stage, mass spec)
- eIF3m: (adult stage, mass spec)
- CG7275: (adult stage, mass spec)
- unc-45: (adult stage, mass spec)
- Vps8: (adult stage, mass spec)
- dpr9: (adult stage, mass spec)
- polyph: (adult stage, northern) PMID:17443808
- CG1105: (adult stage, mass spec)
- CG31717: (adult stage, mass spec)
- CG8635: (adult stage, mass spec)
- PSMG1: (adult stage, mass spec)
- SerT: (adult stage, northern) PMID:8302852; (adult stage, northern) PMID:17443808
- Pde1c: (adult stage, mass spec)
- CG13978: (adult stage, mass spec)
- Rbp9: (adult stage, mass spec)
- JYalpha: (adult stage, mass spec)
- Mgstl (Microsomal glutathione S-transferase-like): (adult stage, mass spec)
- bves: (adult stage, mass spec)
- Pka-R1: (adult stage, northern) PMID:3215511; (adult stage, mass spec)
- Tbh: (adult stage, mass spec)
- CG7639: (adult stage, mass spec)
- CG14439: (adult stage, mass spec)
- Atpalpha (Na pump alpha subunit): (adult stage, mass spec); (adult stage, northern) PMID:2540956
- Vav: (adult stage, mass spec)
- Yip1d1: (adult stage, mass spec)
- Atg8a: (adult stage, RT-PCR) PMID:18059160; (adult stage, mass spec)
- Spt5: (adult stage, mass spec)
- GABA-B-R1: (adult stage, mass spec)
- CG4377: (adult stage, mass spec)
- CG10073: (adult stage, mass spec)
- Cpr64Ad: (adult stage, mass spec)
- FeCH: (adult stage, mass spec)
- Cirl: (adult stage, mass spec)
- boss: (adult stage, mass spec); (adult stage, transcript expression) PMID:2276620
- Prestin: (adult stage, mass spec)
- l(2)34Fc: (adult stage, mass spec)
- brun: (adult stage, mass spec)
- CG11584: (adult stage, mass spec)
- ppl: (adult stage, mass spec)
- CG34002: (adult stage, mass spec)
- LanB2: (adult stage, mass spec)
- CG34324: (adult stage, mass spec)
- CG33170: (adult stage, mass spec)
- Plap: (adult stage, mass spec)
- rasp: (adult stage, mass spec)
- CG16986: (adult stage, mass spec)
- RpS5b: (adult stage, mass spec)
- CG7789: (adult stage, mass spec)
- p23: (adult stage, mass spec)
- alphaTub85E: (adult stage, mass spec)
- CG7675: (adult stage, mass spec)
- CG9270 (uncharacterized protein): (adult stage, mass spec)
- Cyp4d14: (adult stage, mass spec)
- hzg: (adult stage, mass spec)
- Cyp12d1-p (Cytochrome P450 12d1 proximal): (adult stage, mass spec)
- CG5023: (adult stage, mass spec)
- RpL22 (Ribosomal protein L22): (adult stage, mass spec)
- CG11035: (adult stage, mass spec)
- Eip74EF: (day 55 of adulthood, western) PMID:22343898; (day 25 of adulthood, western) PMID:22343898; 60 more
- hec: (adult stage, mass spec)
- DCP1: (adult stage, mass spec)
- nito: (adult stage, mass spec)
- CG6262: (adult stage, mass spec)
- CG10702: (adult stage, mass spec)
- Tsr1: (adult stage, mass spec)
- CG7168: (adult stage, mass spec)
- Act87E: (adult stage, mass spec)
- Toll-7: (adult stage, mass spec)
- PIG-O: (adult stage, mass spec)
- CG11069 (uncharacterized protein): (adult stage, mass spec)
- pths: (adult stage, mass spec)
- Pten: (adult stage, mass spec)
- Dscam4: (adult stage, mass spec)
- CG7523: (adult stage, mass spec)
- CG10650: (adult stage, mass spec)
- Tig: (adult stage, mass spec)
- gek: (adult stage, mass spec)
- Esyt2: (adult stage, mass spec)
- l(2)k09913: (adult stage, mass spec)
- CG5174: (adult stage, mass spec)
- TpnC4: (adult stage, mass spec)
- mt:ATPase8: (adult stage, mass spec)
- scu: (adult stage, mass spec)
- Indy-2: (adult stage, mass spec)
- CG6012: (adult stage, mass spec)
- CG9536: (adult stage, mass spec)
- CG9222: (adult stage, mass spec)
- by: (adult stage, mass spec)
- Chc: (adult stage, mass spec)
- CG9663: (adult stage, mass spec)
- ND-13A: (adult stage, mass spec)
- ND-PDSW: (adult stage, mass spec)
- Lamtor1: (adult stage, mass spec)
- ca: (adult stage, mass spec)
- HIPP1: (adult stage, mass spec)
- hrm: (adult stage, mass spec)
- regucalcin: (adult stage, mass spec)
- Pex11c: (adult stage, mass spec)
- Scp1: (adult stage, mass spec)
- Gfat1: (adult stage, mass spec)
- Cpr49Ae: (adult stage, mass spec)
- Rala: (adult stage, mass spec)
- lva: (adult stage, mass spec)
- CG32809: (adult stage, mass spec)
- ct: (adult stage, northern) PMID:2897632
- CG7272: (adult stage, mass spec)
- CG2663: (adult stage, mass spec)
- Glo1: (adult stage, mass spec)
- stac: (adult stage, mass spec)
- CG6484: (adult stage, mass spec)
- CG5787: (adult stage, mass spec)
- RhoGAP68F (Rho GTPase activating protein at 68F): (adult stage, mass spec)
- uncNacbeta: (adult stage, mass spec)
- cnir: (adult stage, mass spec)
- Ppat-Dpck: (adult stage, mass spec)
- Acsf2: (adult stage, mass spec)
- Reg-7: (adult stage, northern) PMID:8749395
- CG13010: (adult stage, mass spec)
- klhl10: (adult stage, mass spec)
- Hao: (adult stage, mass spec)
- CG8520: (adult stage, mass spec)
- Ufd4: (adult stage, mass spec)
- cmb: (adult stage, mass spec)
- ATPsynB: (adult stage, mass spec)
- RpL37A (Ribosomal protein L37A): (adult stage, mass spec)
- MFS12: (adult stage, mass spec)
- Pfas: (adult stage, mass spec)
- bai: (adult stage, mass spec)
- CCT7: (adult stage, mass spec)
- CG13049: (adult stage, mass spec)
- Smurf: (adult stage, mass spec)
- Gad1: (adult stage, mass spec)
- RabGGTb: (adult stage, mass spec)
- Cchl: (adult stage, mass spec)
- Trpm: (adult stage, mass spec)
- smp-30: (adult stage, mass spec)
- alph: (adult stage, mass spec)
- Hdc: (adult stage, northern) PMID:17443808
- eIF4A: (adult stage, mass spec)
- Vap33: (adult stage, mass spec)
- Ube4B: (adult stage, mass spec)
- hlk (hulk): (adult stage, mass spec)
- Sems: (adult stage, mass spec)
- CG8034: (adult stage, mass spec)
- Jhbp1: (adult stage, mass spec)
- CHOp24: (adult stage, mass spec)
- CG10086: (adult stage, mass spec)
- fbp: (adult stage, mass spec)
- CycY: (adult stage, mass spec)
- CG3842: (adult stage, mass spec)
- CG31937: (adult stage, mass spec)
- CG6707: (adult stage, mass spec)
- Gprk1: (adult stage, western) PMID:1662381; (adult stage, mass spec)
- CG7131: (adult stage, mass spec)
- rumi: (adult stage, mass spec)
- Obp44a: (adult stage, mass spec)
- Rpn10: (adult stage, mass spec)
- Nup160: (adult stage, mass spec)
- Fmr1: (adult stage, mass spec)
- CG34026 (uncharacterized protein): (adult stage, mass spec)
- l(2)SH0834: (adult stage, mass spec)
- List: (adult stage, northern) PMID:17443808; (adult stage, mass spec)
- Pdk: (adult stage, mass spec)
- CG12321: (adult stage, mass spec)
- Shab: (adult stage, mass spec)
- CG12170: (adult stage, mass spec)
- trol: (adult stage, mass spec)
- CG7878: (adult stage, mass spec)
- GABA-B-R2: (adult stage, mass spec)
- Larp4B (La-related protein 4B): (adult stage, mass spec)
- dlg1: (adult stage, mass spec)
- IA-2: (adult stage, mass spec)
